Organism: Rattus norvegicus
Source: Rat Genome Database Pathway Ontology annotations
Evidence codes: ISO sequence orthology

Genes annotated directly: ISO from SMPDB (14):
Acat1, Cpt2, Hadhb, Acaa2, Acadvl, Acadm, Acadl, Acadsb, Acads, Echs1, Hadha, Cpt1a, Acsl1, Gcdh

Pathway: very long-chain acyl-CoA dehydrogenase deficiency pathway
VLCAD deficiency is due to alterations in fatty acid beta oxidation pathway. It is an inherited metabolic disease due to mutations in the ACADVL gene. It appears in infancy or early childhood and is manifested  as lack of energy and muscle weakness.
Identifier: PW:0001594
Synonyms: VLCAD deficiency pathway
Parent terms: is a musculoskeletal disease pathway; is a inborn error of lipid metabolism pathway
